Organism: Homo sapiens
Source: miEAA, NPInter mature

microRNAs (123):
hsa-miR-101-3p hsa-miR-106a-3p hsa-miR-106b-3p hsa-miR-1178-3p hsa-miR-128-3p hsa-miR-1289 hsa-miR-1290 hsa-miR-1301-3p hsa-miR-130a-3p hsa-miR-130b-3p hsa-miR-138-2-3p hsa-miR-140-3p hsa-miR-142-3p hsa-miR-143-3p hsa-miR-144-3p hsa-miR-151a-3p hsa-miR-154-3p hsa-miR-185-3p hsa-miR-188-3p hsa-miR-18a-3p hsa-miR-18b-5p hsa-miR-194-5p hsa-miR-200b-5p hsa-miR-200c-3p hsa-miR-2052
hsa-miR-20b-3p hsa-miR-21-3p hsa-miR-216a-3p hsa-miR-217-5p hsa-miR-219a-2-3p hsa-miR-23a-3p hsa-miR-23b-3p hsa-miR-23c hsa-miR-26b-3p hsa-miR-27a-3p hsa-miR-27b-3p hsa-miR-28-3p hsa-miR-299-3p hsa-miR-29a-3p hsa-miR-29a-5p hsa-miR-29b-2-5p hsa-miR-29c-3p hsa-miR-301a-3p hsa-miR-301b-3p hsa-miR-302a-3p hsa-miR-302b-3p hsa-miR-302d-3p hsa-miR-302e hsa-miR-302f hsa-miR-31-5p
hsa-miR-3163 hsa-miR-3170 hsa-miR-3171 hsa-miR-3192-5p hsa-miR-323a-3p hsa-miR-326 hsa-miR-330-3p hsa-miR-340-5p hsa-miR-34a-3p hsa-miR-34c-3p hsa-miR-3666 hsa-miR-3681-3p hsa-miR-372-3p hsa-miR-373-3p hsa-miR-374c-5p hsa-miR-375-3p hsa-miR-376a-3p hsa-miR-376b-3p hsa-miR-409-5p hsa-miR-410-3p hsa-miR-4260 hsa-miR-4280 hsa-miR-4282 hsa-miR-429 hsa-miR-4295
hsa-miR-4300 hsa-miR-4306 hsa-miR-4318 hsa-miR-433-3p hsa-miR-449a hsa-miR-449b-3p hsa-miR-450b-3p hsa-miR-454-3p hsa-miR-4644 hsa-miR-466 hsa-miR-4676-3p hsa-miR-4735-5p hsa-miR-4782-5p hsa-miR-486-3p hsa-miR-487a-3p hsa-miR-495-3p hsa-miR-513a-3p hsa-miR-513c-5p hsa-miR-514b-3p hsa-miR-518c-3p hsa-miR-519d-3p hsa-miR-520a-5p hsa-miR-520b-3p hsa-miR-520c-3p hsa-miR-520d-5p
hsa-miR-520e-3p hsa-miR-526b-3p hsa-miR-532-3p hsa-miR-542-3p hsa-miR-548v hsa-miR-5590-3p hsa-miR-568 hsa-miR-5688 hsa-miR-573 hsa-miR-574-3p hsa-miR-582-3p hsa-miR-590-3p hsa-miR-616-3p hsa-miR-633 hsa-miR-655-3p hsa-miR-664a-3p hsa-miR-6807-3p hsa-miR-6835-3p hsa-miR-7-2-3p hsa-miR-7153-5p hsa-miR-892c-3p hsa-miR-920 hsa-miR-93-3p

microRNA set: GAB1
